Set: Fibrous Histiocytoma Of Tendon Sheath
Species: Homo sapiens
Database: Harmonizome dataset DisGeNET Gene-Disease Associations
Link: https://www.disgenet.org/browser/0/1/0/C1318543
Set type: disease
Association: gene-disease associations curated from genetic association studies
Measurement: genetic association by data aggregation from genome-wide association and other genetic association studies

Genes (13):
- AR (androgen receptor)
- CBL (Cbl proto-oncogene)
- CLU (clusterin)
- COL6A3 (collagen type VI alpha 3 chain)
- CSF1 (colony stimulating factor 1)
- CSF1R (colony stimulating factor 1 receptor)
- CSF2 (colony stimulating factor 2)
- JAK2 (Janus kinase 2)
- NTRK1 (neurotrophic receptor tyrosine kinase 1)
- PTH (parathyroid hormone)
- PTHLH (parathyroid hormone like hormone)
- SST (somatostatin)
- TP53 (tumor protein p53)
